neurula
Homo sapiens, Harmonizome dataset TISSUES Text-mining Tissue Protein Expression Evidence Scores

An embryo at an early stage of development in which neurulation begins. (BRENDA Tissue and Enzyme Source Ontology, BTO_0001766)

Set type: tissue
Association: protein-tissue associations from automated text-mining of biomedical literature
Measurement: association by text-mining

Genes (269):
ELAPOR2, CHRD, ZCCHC24, NOG, OTX2, BMP4, MNX1, ZIC1, CDC42EP2, EN2, WNT1, PITX2, HOMEZ, SHISA2, FOXRED1, ELAPOR1, CTDNEP1, SVOP, HACL1, DRAP1, FOXB2, TFAP2E, VGLL1, VGLL4, SURF6,
FOXD3, ZNF467, CTDSP1, TAF6, WNT2B, DBX2, PAX3, PAX6, NKX6-3, SOX6, TBX6, SHH, LRIG3, RHOV, SPRY3, GATA2, CIRBP, MYO1D, ELAVL4, TDRD7, FGF3, FGF8, MYOD1, FGF1, RTN2,
HIPK1, MSX1, KCTD15, CYP26A1, SALL3, FLRT3, HMX3, FOXF1, PFDN4, ISM1, UNCX, GATM, NFE2L1, ZNHIT2, NR2C1, WNT3, MUSTN1, FOXC1, HIRA, GAS7, FST, MAP3K10, TGFB1, NANOS1, GRHL3,
IQGAP2, PYGO2, VAX2, PCDH11Y, HOXB1, KIDINS220, FOXJ2, PCDH11X, SEC61A1, HOXA1, HOXD1, GDF1, SMAD6, WNT3A, SOX2, TBX15, DBX1, STT3A, H1-10, PCDH1, FOXQ1, SOX3, KCP, TBX3, RAB40AL,
SMARCE1, WNT9A, CAMK1, WNT11, DLX5, ZNF423, TXNL4B, BMP2, REL, DKK1, BAMBI, FGF4, SPON1, IRX1, MYF6, C1QA, ZFP36L1, RTKN, ZEB2, MYF5, MXD4, RXRB, ZIC3, SMAD7, EIF6,
HOXB9, TSPAN1, ITGA7, SUFU, EN1, HNF4A, SOX9, XYLT1, NOTCH1, NEK2, DLX6, GLI1, FGF2, HOXB8, DVL3, MAX, CDH2, ILF3, FZD5, GSX2, NR6A1, FDXR, HOXC6, FZD9, IRX3,
KDM6A, HOXB3, KDM6B, DKK2, AMT, CNBP, RARG, DR1, LEFTY2, GDF11, NID1, ZFP36, SFRP5, SHOX, HMGB3, ALDOC, CCNB2, LHX1, H1-5, PAX2, VANGL2, UBTF, GATA4, POU4F3, LTBP1,
HAND1, REV3L, ELAVL2, NEUROD1, SIRT5, ARHGAP18, GDF6, MYC, SIRT7, POU3F2, VSX1, DVL2, CACNA1H, STARD13, CDH6, SIRT4, NKX6-2, WNT6, FGFR1, FGFR2, EOMES, PABPN1, SIX4, FOXJ1, LMX1A,
HM13, ITGB1, SRF, SALL1, H4C3, H4C2, H4C1, H4C6, H4C12, H4C5, H4C4, H4C15, H4C11, H4C9, H4C8, H4C14, H4C16, H4C13, PRDM16, HMGB2, RBSN, FOXI2, TBX2, RHOA, POU4F2,
SIRT6, CDH1, CACNA1B, MST1, PITX3, ARHGAP1, CACNA1G, ACVR1B, RARS1, WNT7B, H3-7, H3-3B, H3-3A, FURIN, DIO3, SOX1, GSN, UBR5, C3AR1, HSPA4, ITGB8, E2F1, ADAM12, ITGB6, ETS2,
ADH5, CDC25B, SGPL1, IQGAP1, VSX2, EFNA1, CD3G, MYRF, CHPF, POU4F1, LHX3, ITGB7, DVL1, TOB1, HEY1, BCAN, FEN1, SIRT3, ITGA3
